Gene set: RENAL FUNCTION-RELATED TRAITS (BUN)
Species: Homo sapiens
Database: Enrichr library GWAS Catalog 2025
Set type: genes mapped to variants associated with a trait
Resource: https://www.ebi.ac.uk/gwas

Genes (18):
- LRIG1 (leucine rich repeats and immunoglobulin like domains 1)
- GNAS (GNAS complex locus)
- BCAS3 (BCAS3 microtubule associated cell migration factor)
- HECTD4 (HECT domain E3 ubiquitin protein ligase 4)
- DCDC1 (doublecortin domain containing 1)
- SLC14A2 (solute carrier family 14 member 2)
- UNCX (UNC homeobox)
- WDR72 (WD repeat domain 72)
- LPP (LIM domain containing preferred translocation partner in lipoma)
- PAX8 (paired box 8)
- BCL6 (BCL6 transcription repressor)
- KBTBD8 (kelch repeat and BTB domain containing 8)
- MTX1 (metaxin 1)
- TFAP2B (transcription factor AP-2 beta)
- TMEM171 (transmembrane protein 171)
- MECOM (MDS1 and EVI1 complex locus)
- TMEM174 (transmembrane protein 174)
- RSPO3 (R-spondin 3)
